atopic dermatitis
Homo sapiens, Harmonizome dataset GWASdb SNP-Phenotype Associations

A dermatitis that is a chronically relapsing inflammatory allergic response located_in the skin that causes itching and flaking. (Human Disease Ontology, DOID_3310)

Link: http://jjwanglab.org/gwasdb/gwasdb2/gwasdb2/go_trait/HP:0001047
Set type: phenotype
Association: gene-phenotype associations by manual GWAS curation
Measurement: genetic association by data aggregation from genome-wide association and other genetic association studies

Genes (70):
- GLB1 (galactosidase beta 1)
- ZNF365 (zinc finger protein 365)
- TSBP1 (testis expressed basic protein 1)
- IL13 (interleukin 13)
- RAD50 (RAD50 double strand break repair protein)
- TNXB (tenascin XB)
- ATP6V1G2-DDX39B (ATP6V1G2-DDX39B readthrough (NMD candidate))
- TCHH (trichohyalin)
- FNDC3A (fibronectin type III domain containing 3A)
- ZC3H12D (zinc finger CCCH-type containing 12D)
- RTEL1 (regulator of telomere elongation helicase 1)
- SNORD48 (small nucleolar RNA, C/D box 48)
- KIF3A (kinesin family member 3A)
- TMEM232 (transmembrane protein 232)
- COL6A5 (collagen type VI alpha 5 chain)
- CEP350 (centrosomal protein 350)
- PRKAG2 (protein kinase AMP-activated non-catalytic subunit gamma 2)
- SLC19A1 (solute carrier family 19 member 1)
- MAP3K5 (mitogen-activated protein kinase kinase kinase 5)
- DDX39B (DExD-box helicase 39B)
- PKDCC (protein kinase domain containing, cytoplasmic)
- IMMP2L (inner mitochondrial membrane peptidase subunit 2)
- NCF4 (neutrophil cytosolic factor 4)
- CLEC16A (C-type lectin domain containing 16A)
- NOTCH4 (notch receptor 4)
- TNF (tumor necrosis factor)
- WHR1 (winged helix repair factor 1)
- NETO1 (neuropilin and tolloid like 1)
- PCBP1-AS1 (PCBP1 antisense RNA 1)
- CSMD1 (CUB and Sushi multiple domains 1)
- NEDD4L (NEDD4 like E3 ubiquitin protein ligase)
- KIRREL3 (kirre like nephrin family adhesion molecule 3)
- TMTC1 (transmembrane O-mannosyltransferase targeting cadherins 1)
- MS4A14 (membrane spanning 4-domains A14)
- NCKAP5 (NCK associated protein 5)
- SEMA3A (semaphorin 3A)
- GSDMB (gasdermin B)
- KCNH7 (potassium voltage-gated channel subfamily H member 7)
- MAEL (maelstrom spermatogenic transposon silencer)
- ZHX2 (zinc fingers and homeoboxes 2)
- PALS2 (protein associated with LIN7 2, MAGUK p55 family member)
- BSND (barttin CLCNK type accessory subunit beta)
- NPSR1 (neuropeptide S receptor 1)
- BAG3 (BAG cochaperone 3)
- PRR5L (proline rich 5 like)
- TRPC4AP (transient receptor potential cation channel subfamily C member 4 associated protein)
- DNAJC6 (DnaJ heat shock protein family (Hsp40) member C6)
- MRPL4 (mitochondrial ribosomal protein L4)
- GSDME (gasdermin E)
- GSDMA (gasdermin A)
- RFTN1 (raftlin, lipid raft linker 1)
- B3GALT5 (beta-1,3-galactosyltransferase 5)
- BHMT2 (betaine--homocysteine S-methyltransferase 2)
- PEX5 (peroxisomal biogenesis factor 5)
- NCAM2 (neural cell adhesion molecule 2)
- GGT7 (gamma-glutamyltransferase 7)
- CSF1R (colony stimulating factor 1 receptor)
- LCN1 (lipocalin 1)
- SMAD2 (SMAD family member 2)
- IGSF21 (immunoglobin superfamily member 21)
- CUX2 (cut like homeobox 2)
- KIF24 (kinesin family member 24)
- ERAP1 (endoplasmic reticulum aminopeptidase 1)
- YEATS2 (YEATS domain containing 2)
- CHRNA2 (cholinergic receptor nicotinic alpha 2 subunit)
- CREB3L2 (cAMP responsive element binding protein 3 like 2)
- PVR (PVR cell adhesion molecule)
- IPCEF1 (interaction protein for cytohesin exchange factors 1)
- LST1 (leukocyte specific transcript 1)
- DNMT1 (DNA methyltransferase 1)
